microRNA set: presynaptic dense core vesicle exocytosis (GO:0099525)
Species: Rattus norvegicus
Database: miEAA, GO Annotations indirect mature

microRNAs (2):
rno-miR-146a-5p, rno-miR-128-3p
